# plasma membrane (part 2 of 2)

Organism: Homo sapiens
Source: Harmonizome dataset LOCATE Predicted Protein Localization Annotations
Set type: cellular component
Association: protein-cellular component associations by sequence similarity to localization sequences
Measurement: association by computational motif search

The membrane surrounding a cell that separates the cell from its external environment. It consists of a phospholipid bilayer and associated proteins. (Gene Ontology, GO_0005886)

Genes, continued:
NPM1P39 NPR1 NPR2 NPR3 NPSR1 NPY2R NPY4R NPY5R NPY6RP NR2C2AP NR2F1-AS1 NR5A1 NREP NRG4 NRP1 NRP2 NRROS NRSN1 NRSN2 NRXN1 NRXN2 NRXN3 NSUN5P2 NTM NTRK2
NTRK3 NTSR1 NTSR2 NUBP2 NUP43 NUP62 NUP62CL NUTM2F NXNL2 NXPE2 NXPH4 NYNRIN NYX OBSCN-AS1 OC90 OCA2 OCLN OCSTAMP ODF4 OGFOD2 OGG1 OIP5 OLFM1 OLFM2 OLFM3
OLFM4 OLFML2A OLFML2B OLFML3 OOSP2 OPCML OPN1SW OPN3 OPN4 OPN5 OPRD1 OPRK1 OPRL1 OPRM1 OR10A2 OR10A3 OR10A4 OR10A5 OR10A6 OR10A7 OR10AD1 OR10AG1 OR10C1 OR10G2 OR10G3
OR10G4 OR10G6 OR10G7 OR10G8 OR10G9 OR10H1 OR10H2 OR10H3 OR10H4 OR10H5 OR10J1 OR10J3 OR10J5 OR10K1 OR10K2 OR10P1 OR10R2 OR10S1 OR10T2 OR10V1 OR10W1 OR10X1 OR10Z1 OR11A1 OR11G2
OR11H1 OR11H12 OR11H2 OR11H4 OR11H6 OR11L1 OR12D2 OR12D3 OR13A1 OR13C2 OR13C3 OR13C4 OR13C5 OR13C8 OR13C9 OR13D1 OR13F1 OR13G1 OR13H1 OR13J1 OR14A16 OR14A2 OR14C36 OR14I1 OR14J1
OR14K1 OR1A1 OR1A2 OR1B1 OR1C1 OR1D2 OR1D4 OR1D5 OR1E1 OR1E2 OR1F1 OR1G1 OR1I1 OR1J1 OR1J2 OR1J4 OR1K1 OR1L1 OR1L3 OR1L4 OR1L6 OR1L8 OR1M1 OR1N1 OR1N2
OR1Q1 OR1S1 OR1S2 OR2A1 OR2A12 OR2A14 OR2A2 OR2A25 OR2A4 OR2A42 OR2A7 OR2AE1 OR2AG1 OR2AG2 OR2AJ1 OR2AK2 OR2AP1 OR2B11 OR2B2 OR2B3 OR2B6 OR2C1 OR2C3 OR2D2 OR2D3
OR2F1 OR2F2 OR2G2 OR2G6 OR2H1 OR2H2 OR2J1 OR2J3 OR2J4P OR2K2 OR2L13 OR2L2 OR2L3 OR2L5 OR2L8 OR2M1P OR2M2 OR2M3 OR2M4 OR2M5 OR2M7 OR2S2 OR2T1 OR2T10 OR2T11
OR2T12 OR2T2 OR2T27 OR2T29 OR2T3 OR2T33 OR2T34 OR2T35 OR2T4 OR2T5 OR2T6 OR2T8 OR2V2 OR2W1 OR2W3 OR2Y1 OR2Z1 OR3A1 OR3A2 OR3A3 OR3A4P OR4A13P OR4A15 OR4A16 OR4A47
OR4B1 OR4C11 OR4C13 OR4C15 OR4C16 OR4C3 OR4C45 OR4C46 OR4C6 OR4D1 OR4D10 OR4D2 OR4D5 OR4D6 OR4D9 OR4E2 OR4F15 OR4F16 OR4F17 OR4F21 OR4F4 OR4F5 OR4F6 OR4G11P OR4K1
OR4K13 OR4K14 OR4K15 OR4K17 OR4K2 OR4K5 OR4L1 OR4M1 OR4M2 OR4N2 OR4N4 OR4N5 OR4P4 OR4Q3 OR4S1 OR4S2 OR4X1 OR4X2 OR51A2 OR51A4 OR51A7 OR51B4 OR51B5 OR51B6 OR51D1
OR51E1 OR51E2 OR51F1 OR51F2 OR51G1 OR51G2 OR51H1 OR51I1 OR51I2 OR51J1 OR51L1 OR51M1 OR51Q1 OR51S1 OR51T1 OR51V1 OR52A1 OR52A4P OR52A5 OR52B2 OR52B6 OR52D1 OR52E2 OR52E4 OR52E6
OR52E8 OR52H1 OR52I1 OR52J3 OR52K1 OR52K2 OR52L1 OR52M1 OR52N1 OR52N2 OR52N4 OR52R1 OR56A1 OR56A3 OR56A5 OR56B1 OR56B4 OR5A1 OR5A2 OR5AC2 OR5AK2 OR5AN1 OR5AP2 OR5AS1 OR5AU1
OR5B12 OR5B17 OR5B2 OR5B21 OR5B3 OR5C1 OR5D13 OR5D16 OR5D18 OR5D3 OR5F1 OR5H1 OR5H14 OR5H15 OR5H2 OR5H6 OR5I1 OR5J2 OR5K1 OR5K2 OR5K3 OR5K4 OR5L1 OR5M1 OR5M10
OR5M11 OR5M3 OR5M8 OR5M9 OR5P2 OR5P3 OR5T2 OR5T3 OR5V1 OR5W2 OR6A2 OR6B1 OR6B2 OR6B3 OR6C1 OR6C2 OR6C3 OR6C4 OR6C65 OR6C68 OR6C70 OR6C74 OR6C75 OR6C76 OR6F1
OR6K2 OR6K3 OR6K6 OR6M1 OR6N1 OR6N2 OR6P1 OR6Q1 OR6S1 OR6T1 OR6V1 OR6W1P OR6X1 OR6Y1 OR7A10 OR7A17 OR7A5 OR7C1 OR7C2 OR7D2 OR7D4 OR7E24 OR7E5P OR7E85P OR7E91P
OR7G1 OR7G3 OR8A1 OR8B12 OR8B2 OR8B3 OR8B4 OR8B8 OR8D1 OR8D2 OR8D4 OR8G1 OR8G2P OR8G5 OR8H1 OR8H2 OR8I2 OR8J1 OR8J3 OR8K1 OR8K3 OR8K5 OR8S1 OR8U1 OR8U3
OR8U8 OR9A2 OR9A4 OR9G1 OR9G4 OR9K2 OR9Q1 OR9Q2 ORAI1 ORAI2 ORMDL1 ORMDL2 ORMDL3 OSBPL1A OSMR OSTC OSTCP2 OSTM1 OTOG OTOP1 OTOP2 OVCH1 OVCH2 OXER1 OXGR1
OXNAD1 OXTR P2RX1 P2RX2 P2RX3 P2RX4 P2RX5 P2RX6 P2RX7 P2RY1 P2RY10 P2RY11 P2RY12 P2RY13 P2RY14 P2RY2 P2RY4 P2RY6 P2RY8 PAAF1 PABIR2 PADI3 PAFAH2 PAMR1 PANK2
PANX1 PANX3 PAOX PAQR3 PAQR4 PAQR5 PAQR6 PAQR7 PARG PARL PAX4 PCBP4 PCDH1 PCDH10 PCDH11X PCDH11Y PCDH12 PCDH15 PCDH17 PCDH18 PCDH19 PCDH7 PCDH8 PCDH9 PCDHA1
PCDHA10 PCDHA11 PCDHA12 PCDHA13 PCDHA2 PCDHA3 PCDHA4 PCDHA5 PCDHA6 PCDHA7 PCDHA8 PCDHAC1 PCDHAC2 PCDHB1 PCDHB11 PCDHB12 PCDHB13 PCDHB14 PCDHB15 PCDHB16 PCDHB3 PCDHB4 PCDHB5 PCDHB6 PCDHB7
PCDHB8 PCDHB9 PCDHGA1 PCDHGA11 PCDHGA12 PCDHGA2 PCDHGA3 PCDHGA4 PCDHGA6 PCDHGA7 PCDHGA8 PCDHGA9 PCDHGB2 PCDHGB3 PCDHGB6 PCDHGB7 PCDHGC3 PCDHGC4 PCED1A PCED1B PCNX1 PCNX2 PCNX3 PCOTH PCP4
PDCD1 PDCD11 PDE4B PDPN PDXDC2P-NPIPB14P PEDS1 PEDS1-UBE2V1 PEMT PERM1 PEX7 PFN1P2 PGA3 PGAP1 PGAP2 PGAP3 PGAP6 PGBD5 PGGHG PGGT1B PGLYRP1 PGLYRP2 PGLYRP3 PGLYRP4 PGRMC2 PHAF1
PHETA1 PHF12 PHTF1 PHTF2 PIEZO1 PIGC PIGG PIGH PIGM PIGO PIGP PIGQ PIGT PIGU PIGV PIGW PIK3R5 PILRB PIM2 PINK1 PIP4P2 PIRT PKD1 PKD1L1 PKD1L2
PKD1L3 PKD2 PKD2L1 PKD2L2 PKDCC PKDREJ PKHD1 PKHD1L1 PKMYT1 PLA2G2C PLA2G4E PLAC1 PLAC8 PLB1 PLIN2 PLLP PLP1 PLP2 PLPP1 PLPP2 PLPP3 PLPP4 PLPP5 PLPP6 PLPP7
PLPPR1 PLPPR2 PLPPR3 PLPPR4 PLPPR5 PLSCR1 PLSCR2 PLSCR3 PLSCR4 PLSCR5 PLXDC1 PLXDC2 PLXNA1 PLXNA2 PLXNA3 PLXNA4 PLXNB1 PLXNB2 PLXNB3 PLXNC1 PLXND1 PMEL PMP22 PMS2P1 PNPLA10P
PNPLA2 PNPLA5 PNRC1 PODN PODXL PODXL2 POLR1B POLR1H POMT1 POMT2 PON2 POPDC2 POPDC3 PORCN PPBPP2 PPCS PPIH PPME1 PPP1CB PPP6R2 PRAF2 PRAMEF1 PRAMEF10 PRAMEF12 PRAMEF14
PRAMEF16 PRAMEF17 PRAMEF22 PRAMEF25 PRAMEF7 PRAMEF8 PRAMENP PRELP PRLHR PROKR1 PROKR2 PROM2 PROSER1 PRPF40B PRPH2 PRR21 PRR3 PRR30 PRR32 PRR7 PRRG1 PRRG2 PRRT1 PRRT2 PRSS1
PRSS12 PRSS21 PRSS22 PRSS3 PRSS36 PRSS38 PRSS41 PRSS45P PRSS50 PRSS54 PRSS55 PRSS57 PRSS58 PRSS8 PRTN3 PRXL2B PRY2 PSEN1 PSEN2 PSENEN PSG1 PSG10P PSG11 PSG2 PSG3
PSG4 PSG6 PSG7 PSG8 PSG9 PSMD5 PSME4 PSMG2 PTAFR PTCH1 PTCH2 PTCHD1 PTCHD3 PTCHD4 PTDSS1 PTDSS2 PTGDR2 PTGER1 PTGER2 PTGER3 PTGER4 PTGES PTGFR PTGIR PTH1R
PTH2R PTPN5 PTPRB PTPRC PTPRD PTPRF PTPRJ PTPRK PTPRM PTPRO PTPRR PTPRS PTPRT PTPRU PVR PXDN PXN PXT1 QNG1 QPCT QPCTL QRFPR QTRT1 RAB5IF RABAC1
RABIF RABL6 RACK1 RAD1 RAD52 RAE1 RALGAPA2 RALGAPB RAMP1 RAMP2 RAMP3 RANBP17 RAPGEF5 RASGRP2 RBKS RBMY1GP RBPJL RCC2 RCE1 RECK REEP6 REG1B RET RETREG3 RETSAT
REXO1L3P REXO1L5P REXO1L6P REXO1L8P RFNG RFWD3 RGL3 RGP1 RGR RHAG RHBDD1 RHBDD2 RHBDF1 RHBDF2 RHBDL1 RHBDL2 RHBDL3 RHBG RHCE RHCG RHD RHO RHOBTB3 RIC1 RIMKLA
RMND5A RMND5B RNF121 RNF13 RNF130 RNF133 RNF145 RNF151 RNF170 RNF175 RNF183 RNF187 RNF19A RNF19B RNF214 RNF26 RNF5 RNF7 RNFT1 RNFT2 RNPEP RNPEPL1 ROBO3 ROBO4 ROM1
ROMO1 ROPN1B ROR1 ROR2 ROS1 RPAP1 RPL10AP8 RPL18AP4 RPRM RPS21 RPTOR RRH RSPO3 RTP4 RTTN RUMY2 RUNX2 RXFP1 RXFP2 RXFP3 RXFP4 RXRG RYR1 RYR2 S1PR1
S1PR2 S1PR3 S1PR4 S1PR5 SAMD8 SCAMP1 SCAMP2 SCAMP3 SCAMP4 SCAMP5 SCAP SCAPER SCARB1 SCARF1 SCART1 SCCPDH SCD SCD5 SCIMP SCN10A SCN11A SCN1A SCN1B SCN2A SCN3A
SCN4A SCN5A SCN7A SCN8A SCNN1A SCNN1B SCNN1D SCNN1G SCRG1 SCTR SDAD1 SDC1 SDC2 SDC3 SDC4 SDHAP1 SDR16C5 SEC22A SEC22C SEC24B SEC61A1 SEC61A2 SEC61B SEC61G SELE
SELENOT SEMA3B SEMA3E SEMA3F SEMA3G SEMA4A SEMA4B SEMA4C SEMA4F SEMA4G SEMA5B SEMA6A SEMA6B SEMA6C SEMA6D SEMA7A SENP3 SERGEF SERHL2 SERINC1 SERINC2 SERINC3 SERINC4 SERINC5 SEZ6
SEZ6L SEZ6L2 SFRP2 SFRP5 SFT2D1 SFT2D2 SFT2D3 SFTA2 SFTPD SFXN4 SFXN5 SGCA SGMS1 SGMS2 SGPP1 SGPP2 SGSM2 SH3TC2 SHBG SHISAL2A SHKBP1 SHLD2 SHLD2P3 SHMT1 SIDT1
SIDT2 SIGIRR SIGLEC1 SIGLEC10 SIGLEC11 SIGLEC12 SIGLEC15 SIGLEC6 SIGLEC7 SIGLEC8 SIGLEC9 SIRPD SIRPG SKOR2 SKP2 SLAMF6 SLAMF7 SLC10A1 SLC10A2 SLC10A3 SLC10A4 SLC10A5 SLC10A6 SLC10A7 SLC11A1
SLC11A2 SLC12A1 SLC12A2 SLC12A3 SLC12A4 SLC12A5 SLC12A6 SLC12A7 SLC12A8 SLC12A9 SLC13A1 SLC13A2 SLC13A3 SLC13A4 SLC13A5 SLC14A1 SLC14A2 SLC15A1 SLC15A2 SLC15A4 SLC16A1 SLC16A10 SLC16A12 SLC16A13 SLC16A14
SLC16A2 SLC16A3 SLC16A4 SLC16A5 SLC16A6 SLC16A7 SLC16A8 SLC16A9 SLC17A1 SLC17A2 SLC17A3 SLC17A4 SLC17A5 SLC17A6 SLC17A7 SLC17A8 SLC17A9 SLC18A1 SLC18A3 SLC18B1 SLC19A1 SLC19A2 SLC19A3 SLC19A4P SLC1A1
SLC1A2 SLC1A3 SLC1A4 SLC1A5 SLC1A6 SLC1A7 SLC20A1 SLC20A2 SLC22A1 SLC22A10 SLC22A11 SLC22A12 SLC22A13 SLC22A14 SLC22A15 SLC22A16 SLC22A17 SLC22A2 SLC22A23 SLC22A24 SLC22A25 SLC22A3 SLC22A31 SLC22A4 SLC22A5
SLC22A6 SLC22A7 SLC22A8 SLC22A9 SLC23A1 SLC23A2 SLC23A3 SLC24A1 SLC24A2 SLC24A3 SLC24A4 SLC24A5 SLC25A3 SLC25A35 SLC25A37 SLC25A42 SLC25A45 SLC25A51P1 SLC26A1 SLC26A10P SLC26A11 SLC26A2 SLC26A3 SLC26A4 SLC26A5
SLC26A6 SLC26A7 SLC26A8 SLC26A9 SLC28A1 SLC28A2 SLC28A3 SLC29A1 SLC29A2 SLC29A3 SLC29A4 SLC29A4P1 SLC2A1 SLC2A10 SLC2A11 SLC2A12 SLC2A13 SLC2A14 SLC2A2 SLC2A3 SLC2A3P2 SLC2A4 SLC2A5 SLC2A6 SLC2A7
SLC2A8 SLC2A9 SLC30A1 SLC30A10 SLC30A2 SLC30A3 SLC30A4 SLC30A5 SLC30A6 SLC30A7 SLC30A8 SLC31A1 SLC31A2 SLC32A1 SLC33A2 SLC34A1 SLC34A2 SLC34A3 SLC35A1 SLC35A2 SLC35A3 SLC35A4 SLC35A5 SLC35B1 SLC35B2
SLC35B3 SLC35B4 SLC35C1 SLC35D1 SLC35D2 SLC35D4 SLC35E1 SLC35E2A SLC35E3 SLC35E4 SLC35F1 SLC35F2 SLC35F3 SLC35F4 SLC35F5 SLC35F6 SLC35G1 SLC35G2 SLC35G3 SLC35G4 SLC35G5 SLC36A1 SLC36A2 SLC36A3 SLC36A4
SLC37A1 SLC37A3 SLC37A4 SLC38A1 SLC38A10 SLC38A11 SLC38A12 SLC38A2 SLC38A3 SLC38A4 SLC38A5 SLC38A6 SLC38A7 SLC38A8 SLC38A9 SLC39A1 SLC39A10 SLC39A12 SLC39A13 SLC39A2 SLC39A3 SLC39A4 SLC39A5 SLC39A6 SLC39A8
SLC39A9 SLC3A1 SLC3A2 SLC40A1 SLC41A1 SLC41A2 SLC41A3 SLC43A1 SLC43A2 SLC43A3 SLC44A1 SLC44A2 SLC44A3 SLC44A4 SLC44A5 SLC45A1 SLC45A2 SLC45A3 SLC45A4 SLC46A1 SLC46A2 SLC46A3 SLC47A1 SLC47A2 SLC49A3
SLC49A4 SLC4A1 SLC4A10 SLC4A11 SLC4A2 SLC4A3 SLC4A4 SLC4A5 SLC4A8 SLC4A9 SLC50A1 SLC51A SLC52A2 SLC52A3 SLC5A1 SLC5A10 SLC5A11 SLC5A12 SLC5A2 SLC5A3 SLC5A4 SLC5A5 SLC5A6 SLC5A7 SLC5A8
SLC5A9 SLC60A1 SLC60A2 SLC61A1 SLC66A1 SLC66A1LP SLC66A2 SLC66A3 SLC67A2 SLC68A1 SLC6A1 SLC6A10PB SLC6A11 SLC6A12 SLC6A13 SLC6A14 SLC6A15 SLC6A16 SLC6A17 SLC6A18 SLC6A19 SLC6A2 SLC6A20 SLC6A3 SLC6A4
SLC6A5 SLC6A6 SLC6A7 SLC6A8 SLC6A9 SLC71A1 SLC71A2 SLC71A3P SLC75A1 SLC7A1 SLC7A10 SLC7A11 SLC7A13 SLC7A14 SLC7A2 SLC7A3 SLC7A4 SLC7A5 SLC7A6 SLC7A7 SLC7A8 SLC7A9 SLC8A1 SLC8A2 SLC8A3
SLC8B1 SLC9A1 SLC9A4 SLC9A5 SLC9A6 SLC9A7 SLC9A8 SLC9A9 SLC9B1 SLC9B1P2 SLC9B2 SLC9C1 SLC9C2 SLCO1A2 SLCO1B1 SLCO1B3 SLCO1B7 SLCO1C1 SLCO2A1 SLCO2B1 SLCO3A1 SLCO4A1 SLCO4C1 SLCO5A1 SLCO6A1
SLIT1 SLIT3 SLITRK1 SLITRK2 SLITRK6 SMIM1 SMIM12 SMIM14 SMIM2 SMIM22 SMO SMPD4 SND1-IT1 SNHG29 SNRNP40 SNX19 SOAT1 SOAT2 SORCS1 SORCS2 SORCS3 SORL1 SPACA1 SPATA31J1 SPATA46
SPATA8 SPCS1 SPDYC SPHAR SPHK2 SPMIP11 SPNS1 SPNS2 SPNS3 SPPL2A SPPL2B SPPL2C SPPL3 SPRYD7 SPTLC3 SPTSSB SRD5A3 SRI SRRM2 SSC4D SSH2 SSPN SSTR1 SSTR2 SSTR3
SSTR4 SSTR5 SSU72 SSU72L1 ST14 ST20 ST6GALNAC4 ST6GALNAC6 ST8SIA5 STAG3L4 STARD3NL STEAP1 STEAP2 STEAP3 STEAP4 STK36 STOML3 STRA6 STRADA STT3A STT3B STUM STX16 STX6 STXBP5L
STYXL1 SUCNR1 SUCO SUPT20H SUPT3H SURF4 SUSD1 SUSD2 SUSD3 SUSD4 SV2A SV2B SV2C SVEP1 SVOP SVOPL SYNDIG1L SYNGR1 SYNGR2 SYNGR3 SYNGR4 SYNJ2 SYNPR SYP SYPL1
SYPL2 SYS1 SZT2 TAAR1 TAAR2 TAAR5 TAAR6 TAAR8 TACR1 TACR2 TANC2 TAP1 TAS1R1 TAS1R2 TAS1R3 TAS2R1 TAS2R10 TAS2R13 TAS2R14 TAS2R16 TAS2R19 TAS2R20 TAS2R3 TAS2R31 TAS2R38
TAS2R39 TAS2R4 TAS2R40 TAS2R41 TAS2R42 TAS2R43 TAS2R46 TAS2R5 TAS2R50 TAS2R60 TAS2R7 TAS2R9 TBC1D20 TBC1D29P TBC1D31 TBC1D32 TBCK TBL3 TBX19 TBX3 TBXA2R TCAF1 TCAF2 TCAF2P1 TCIRG1
TCTN1 TCTN2 TCTN3 TDP2 TDRD10 TENM2 TENM4 TENT5A TEX10 TEX101 TEX28P2 TFF3 TFPI2 TFR2 TFRC TGFBR1 TGFBR2 TGFBR3 THADA THOC3 THOC6 THSD1 THSD4 THY1 TICAM1
TIE1 TIGIT TIMD4 TINCR TLCD3A TLCD3B TLCD4 TLCD5 TLDC2 TLE4 TLE6 TLL1 TLL2 TLR1 TLR10 TLR2 TLR3 TLR4 TLR5 TLR6 TLR7 TLR8 TLR9 TM2D1 TM4SF1
TM4SF18 TM4SF20 TM4SF4 TM4SF5 TM6SF1 TM6SF2 TM7SF3 TM9SF1 TM9SF2 TM9SF3 TM9SF4 TMBIM1 TMBIM4 TMBIM6 TMC1 TMC2 TMC3 TMC4 TMC5 TMC6 TMC7 TMC8 TMCC2 TMCO2 TMCO4
TMCO6 TMEM100 TMEM106B TMEM116 TMEM120A TMEM120B TMEM121 TMEM125 TMEM128 TMEM131 TMEM135 TMEM138 TMEM140 TMEM141 TMEM144 TMEM145 TMEM147 TMEM14B TMEM14C TMEM14DP TMEM150A TMEM150B TMEM150C TMEM151A TMEM151B
TMEM156 TMEM163 TMEM164 TMEM168 TMEM169 TMEM17 TMEM170A TMEM170B TMEM171 TMEM174 TMEM175 TMEM176A TMEM176B TMEM178A TMEM179 TMEM18 TMEM181 TMEM182 TMEM184A TMEM184B TMEM184C TMEM185A TMEM187 TMEM191A TMEM191C
TMEM192 TMEM196 TMEM198 TMEM200B TMEM201 TMEM202 TMEM203 TMEM205 TMEM207 TMEM208 TMEM212 TMEM213 TMEM214 TMEM216 TMEM217 TMEM218 TMEM222 TMEM225 TMEM230 TMEM232 TMEM233 TMEM234 TMEM236 TMEM237 TMEM240
TMEM243 TMEM245 TMEM248 TMEM25 TMEM254 TMEM255A TMEM255B TMEM259 TMEM26 TMEM260 TMEM267 TMEM268 TMEM270 TMEM273 TMEM278 TMEM31 TMEM33 TMEM37 TMEM38B TMEM39A TMEM39B TMEM41B TMEM42 TMEM44 TMEM45A
TMEM45B TMEM47 TMEM50A TMEM50B TMEM53 TMEM54 TMEM59 TMEM62 TMEM63A TMEM63B TMEM64 TMEM65 TMEM67 TMEM71 TMEM74 TMEM78 TMEM79 TMEM82 TMEM86A TMEM86B TMEM87A TMEM87B TMEM88 TMEM8B TMEM91
TMEM94 TMPRSS11A TMPRSS11B TMPRSS11D TMPRSS11E TMPRSS11F TMPRSS13 TMPRSS15 TMPRSS2 TMPRSS3 TMPRSS4 TMPRSS5 TMPRSS6 TMPRSS9 TMTC4 TNF TNFAIP6 TNFRSF10C TNFRSF10D TNFRSF1B TNFRSF9 TNFSF11 TNFSF12-TNFSF13 TNFSF13 TNFSF14
TNFSF15 TNFSF18 TNFSF4 TNFSF8 TNFSF9 TNRC6A TNRC6C TNS3 TNS4 TOM1 TOM1L1 TOMM6 TONSL TPBG TPCN2 TPO TPP1 TPRA1 TPSAB1 TPSB2 TPTE2 TPTE2P1 TRAF2 TRAF5 TRAM1L1
TRAPPC14 TRAPPC2L TRDMT1 TREM2 TREML1 TREML2 TREML3P TREX1 TRHDE TRHR TRIM11 TRIM46 TRIM49C TRIM51BP TRIM6-TRIM34 TRIM68 TRIO TRMT61A TRO TRPA1 TRPC1 TRPC3 TRPC4 TRPC5 TRPC6
TRPC7 TRPM1 TRPM2 TRPM3 TRPM4 TRPM6 TRPM7 TRPM8 TRPV1 TRPV2 TRPV3 TRPV4 TRPV5 TRPV6 TSC2 TSHR TSPAN1 TSPAN10 TSPAN11 TSPAN12 TSPAN13 TSPAN14 TSPAN15 TSPAN16 TSPAN17
TSPAN18 TSPAN19 TSPAN2 TSPAN3 TSPAN31 TSPAN33 TSPAN5 TSPAN6 TSPAN7 TSPAN8 TSPAN9 TSSK4 TTC4 TTLL3 TTLL5 TTTY12 TTTY13 TTTY9A TTYH1 TTYH2 TTYH3 TUBA1C TUBAP2 TUBD1 TUSC3
TUT7 TVP23B TVP23C TXNDC11 TYR TYRO3 TYRP1 UBA1 UBALD2 UBD UBE2V1 UBE3B UBE3D UBIAD1 UBR1 UBR3 UBR5 UCK1 UCK2 UCKL1 UCP1 UFM1 UFSP1 UGCG UGT2B11
ULBP3 ULK1 ULK4 UMOD UMODL1 UNC50 UNC5A UNC5B UNC5C UNC5CL UNC5D UNC79 UNC93A UPK1A UPK1B UPK2 URM1 USP9Y UTP4 UTS2R VAC14 VAMP5 VAMP7 VASN VCAM1
VCAN VEZF1P1 VGLL3 VHLL VIPR1 VIPR2 VIT VKORC1L1 VMA21 VN1R17P VN1R2 VN1R3 VN1R4 VN1R5 VN2R17P VN2R1P VPS13C VPS37A VSIG10 VSIG2 VSIG4 VTCN1 VWA2 VWCE VWDE
VWF WASH5P WBP1 WBP2NL WDR17 WDR18 WDR27 WDR31 WDR38 WDR45 WDR5B WDR6 WDR7 WDR73 WDR77 WDR83OS WDR87 WDR90 WDR97 WFS1 WIPI2 WLS XCR1 XK XKR3
XKR4 XKR6 XKR8 XKR9 XKRX XKRY XPO5 XPR1 XXYLT1 YEATS2 YIF1B YIPF2 YIPF3 YIPF5 YIPF6 YWHAH-AS1 ZACN ZAN ZBP1 ZBTB12 ZBTB7C-AS2 ZCCHC4 ZDHHC11 ZDHHC11B ZDHHC13
ZDHHC14 ZDHHC17 ZDHHC18 ZDHHC19 ZDHHC21 ZDHHC23 ZDHHC3 ZDHHC6 ZDHHC7 ZDHHC9 ZER1 ZFP62 ZMIZ1-AS1 ZMPSTE24 ZNF148 ZNF285CP ZNF365 ZNF557 ZNF664-RFLNA ZNF682 ZNF683 ZNF695 ZNF699 ZNF818P ZNF852
ZNF98 ZNG1A ZNG1F ZP1 ZP2 ZP3 ZPLD1 ZSCAN32 ZWILCH ZYG11B ZZEF1

Link: http://locate.imb.uq.edu.au/searchpages/HumanGO:0005886.shtml
